Relations of Homo sapiens MAP4 in curated interaction databases, through Pathway Commons

MAP4 interacts with AAR2 (BioGRID) [PMID 28515276]; ABCE1 (BioGRID) [PMID 25659154]; ACTB (BioGRID) [PMID 35831314]; ADRM1 (BioGRID) [PMID 35831314]; AHCY (IntAct) [PMID 28877994]; AIMP1 (BioGRID) [PMID 35831314]; AIMP2 (BioGRID) [PMID 35546148]; ANO7 (BioGRID) [PMID 32176628]; AP2M1 (BioGRID) [PMID 19380743]; ARPC1B (BioGRID) [PMID 36380368]; ATG16L1 (BioGRID) [PMID 30196744]; BAG3 (BioGRID) [PMID 23824909]; BAG5 (BioGRID) [PMID 32850835]; BAP1 (BioGRID) [PMID 32509391, 35446349]; BCKDK (BioGRID) [PMID 35271311]; BIRC3 (BioGRID) [PMID 30948266]; BLM (BioGRID) [PMID 35271311]; BMI1 (IntAct) [PMID 34316702]; BMP4 (BioGRID) [PMID 27684187]; BRCA1 (BioGRID) [PMID 26831064]; BRD4 (BioGRID) [PMID 31239290, 32416067]; BRD7 (BioGRID) [PMID 30940648]; C9orf78 (BioGRID) [PMID 35241646]; CAPN1 (BioGRID) [PMID 33961781, 35271311]; CAPNS1 (BioGRID) [PMID 35271311].
MAP4 interacts with CBX1 (BioGRID) [PMID 35271311]; CCDC6 (BioGRID) [PMID 35831314]; CCDC8 (BioGRID) [PMID 24711643]; CCNB1 (HPRD) [PMID 7876309]; CCNF (BioGRID) [PMID 36114006]; CCP110 (BioGRID) [PMID 35271311]; CCT8 (BioGRID) [PMID 35831314]; CDC42 (BioGRID) [PMID 30217970]; CDH1 (BioGRID) [PMID 25468996]; CDK1 (BioGRID/HPRD) [PMID 7876309, 9398320]; CDK9 (BioGRID) [PMID 26209609]; CEP131 (BioGRID) [PMID 35271311]; CEP170 (BioGRID) [PMID 35271311]; CFTR (IntAct) [PMID 36012204]; CHTOP (IntAct/BioGRID) [PMID 30021884]; CKAP2 (BioGRID) [PMID 35271311]; CKAP2L (BioGRID) [PMID 35271311]; CLASP1 (BioGRID) [PMID 30217970]; CLINT1 (BioGRID) [PMID 35271311]; COG7 (BioGRID) [PMID 22863883]; CPSF6 (BioGRID) [PMID 35831314]; CRY2 (BioGRID) [PMID 25756610]; CSDE1 (BioGRID) [PMID 35831314]; CSTF2 (BioGRID) [PMID 22863883]; CTTN (IntAct) [PMID 28877994].
MAP4 interacts with CUL2 (BioGRID) [PMID 35831314]; CUL4A (IntAct/BioGRID) [PMID 21145461]; CYLD (BioGRID) [PMID 31067453, 31762063]; DCAF15 (BioGRID) [PMID 31452512]; DCTN1 (BioGRID) [PMID 34079125]; DCX (BioGRID) [PMID 35952650]; DDB1 (BioGRID) [PMID 35831314]; DHX15 (BioGRID) [PMID 35831314]; DPYSL2 (BioGRID) [PMID 35831314]; DSP (BioGRID) [PMID 35831314]; DYNC1I2 (BioGRID) [PMID 35831314]; E2F4 (BioGRID) [PMID 35253629]; EFTUD2 (BioGRID) [PMID 28515276]; EGFR (BioGRID) [PMID 28065597]; EIF2S1 (BioGRID) [PMID 22863883]; EIF3C (BioGRID) [PMID 35271311]; EMC2 (BioGRID) [PMID 27342126]; EMC9 (BioGRID) [PMID 35271311]; ENO2 (IntAct/BioGRID/HPRD) [PMID 16169070]; EP300 (BioGRID) [PMID 33742100]; EPN1 (BioGRID) [PMID 35271311]; EPRS1 (BioGRID) [PMID 35831314]; EPS15 (BioGRID) [PMID 19380743]; ERBIN (BioGRID) [PMID 15123239]; ESR1 (IntAct/BioGRID) [PMID 31527615, 33731348].
MAP4 interacts with EZH2 (BioGRID) [PMID 36517590]; FAM83D (BioGRID) [PMID 35271311]; FASN (BioGRID) [PMID 35831314]; FGD5 (BioGRID) [PMID 33762435]; FGF11 (BioGRID) [PMID 28027390]; FLNA (BioGRID) [PMID 35831314]; FLNB (BioGRID) [PMID 26344197, 35831314]; FN1 (IntAct/BioGRID) [PMID 19738201]; FOLR1 (BioGRID) [PMID 34185411]; FYCO1 (IntAct/BioGRID) [PMID 20562859]; FZR1 (BioGRID) [PMID 33306668]; G3BP1 (BioGRID) [PMID 26777405]; GEMIN5 (BioGRID) [PMID 35831314]; GLDC (BioGRID) [PMID 34244482]; GRK5 (BioGRID) [PMID 22952844]; GSK3B (IntAct/BioGRID) [PMID 21900206]; GSPT1 (BioGRID) [PMID 35831314]; GSTM3 (BioGRID) [PMID 35831314]; H1-5 (IntAct/BioGRID) [PMID 30021884]; H2AC21 (IntAct/BioGRID) [PMID 30021884]; HADHB (BioGRID) [PMID 35831314]; HDAC2 (BioGRID) [PMID 30737378]; HDAC6 (BioGRID) [PMID 35676659]; HDGF (BioGRID) [PMID 21907836]; HERC2 (BioGRID) [PMID 35271311].
MAP4 interacts with HEXIM1 (BioGRID) [PMID 29845934]; HNRNPC (BioGRID) [PMID 35271311]; HNRNPF (BioGRID) [PMID 22863883, 35831314]; HNRNPL (BioGRID) [PMID 28611215, 35831314]; HNRNPR (BioGRID) [PMID 22863883]; HSPA1A (BioGRID) [PMID 32687490, 35831314]; HSPA1B (BioGRID) [PMID 32687490, 35831314]; HSPA5 (IntAct/BioGRID) [PMID 26344197, 26496610, 35271311, 35831314]; HSPA7 (BioGRID) [PMID 32687490, 35831314]; HSPA8 (BioGRID) [PMID 32687490, 35831314]; HSPA9 (BioGRID) [PMID 35831314]; HSPB1 (BioGRID) [PMID 35831314]; IARS1 (BioGRID) [PMID 22863883, 35831314]; IL7R (BioGRID) [PMID 23151878]; ILF3 (BioGRID) [PMID 35271311]; IMMT (IntAct/BioGRID) [PMID 30021884]; IMPDH2 (BioGRID) [PMID 35831314]; IPO5 (BioGRID) [PMID 35831314]; ISG15 (BioGRID) [PMID 16009940]; ITFG1 (BioGRID) [PMID 25437307]; JUN (IntAct) [PMID 25609649]; KARS1 (BioGRID) [PMID 35831314]; KIF11 (IntAct/BioGRID) [PMID 26496610]; KIF22 (BioGRID) [PMID 35271311]; KIF2A (BioGRID) [PMID 35271311].
MAP4 interacts with KIF2C (BioGRID) [PMID 35271311]; KIF5B (BioGRID) [PMID 35831314]; KLC1 (BioGRID) [PMID 35831314]; LARP1 (BioGRID) [PMID 35831314]; LARS1 (BioGRID) [PMID 35831314]; LASP1 (BioGRID) [PMID 26344197]; LDLR (IntAct/BioGRID) [PMID 21988832]; LGR4 (BioGRID) [PMID 24639526]; LOXL2 (BioGRID) [PMID 31409639]; LRPPRC (BioGRID) [PMID 35831314]; LRRC31 (BioGRID) [PMID 33005030]; LRRK2 (IntAct/BioGRID) [PMID 31046837]; LSM3 (BioGRID) [PMID 26344197]; LSM8 (BioGRID) [PMID 22863883]; MAP1LC3A (IntAct) [PMID 20562859]; MAP7D1 (BioGRID) [PMID 35271311]; MAPK6 (BioGRID) [PMID 35271311]; MAPKBP1 (BioGRID) [PMID 35271311]; MAPRE3 (BioGRID) [PMID 34079125]; MAPT (IntAct/BioGRID) [PMID 26269332, 32812023, 35063084, 36634849]; MARK1 (HPRD) [PMID 8631898]; MARK4 (BioGRID/HPRD) [PMID 14594945]; MARS1 (BioGRID) [PMID 35831314]; MCM10 (BioGRID) [PMID 35271311]; MOB3C (BioGRID) [PMID 37536630].
MAP4 interacts with MTA2 (BioGRID) [PMID 22863883]; MYC (BioGRID) [PMID 29467282, 35013218]; MYCBP2 (BioGRID) [PMID 35271311]; NAA40 (BioGRID) [PMID 33916271]; NAPA (IntAct) [PMID 28877994]; NAPG (IntAct) [PMID 28877994]; NCK1 (IntAct) [PMID 17474147]; NEIL3 (BioGRID) [PMID 35031058]; NEK4 (IntAct/BioGRID) [PMID 25798074]; NEURL4 (IntAct/BioGRID) [PMID 29426014, 35271311]; NGB (BioGRID) [PMID 31405213]; NOP58 (BioGRID) [PMID 30217970]; NR1I3 (BIND/BioGRID/HPRD) [PMID 15604093]; NR2C2 (BioGRID) [PMID 30463901]; NTRK1 (BioGRID) [PMID 25921289]; NUP43 (BioGRID) [PMID 26912792]; OTUB1 (IntAct/BioGRID) [PMID 26752685]; PABPC1 (BioGRID) [PMID 35831314]; PABPN1 (BioGRID) [PMID 35271311]; PAK4 (IntAct) [PMID 29100370]; PARD6B (BioGRID) [PMID 35831314]; PBK (BioGRID) [PMID 35831314]; PCBP1 (BioGRID) [PMID 35102251]; PDCD6 (BioGRID) [PMID 22863883]; PDZD11 (BioGRID) [PMID 35271311].
MAP4 interacts with PDZD8 (BioGRID) [PMID 35271311]; PFDN5 (BioGRID) [PMID 35271311]; PHB1 (BioGRID) [PMID 27025967]; PHGDH (IntAct) [PMID 28877994]; PHLPP1 (BioGRID) [PMID 33397691]; PIH1D1 (BioGRID) [PMID 28515276]; PIK3R1 (IntAct) [PMID 17474147]; PLCG1 (IntAct) [PMID 17474147]; PLEKHA4 (BioGRID) [PMID 31091453]; PLEKHA5 (BioGRID) [PMID 35271311]; PLEKHA7 (IntAct) [PMID 28877994]; PML (BioGRID) [PMID 34795231]; POLR2A (BioGRID) [PMID 22863883]; POLR2C (BioGRID) [PMID 22863883]; POT1 (IntAct/BioGRID) [PMID 21044950]; PPP1CA (BioGRID) [PMID 29669786, 35831314]; PPP1CB (BioGRID) [PMID 35831314]; PPP2R1A (BioGRID) [PMID 35831314]; PPP4R1 (BioGRID) [PMID 22863883]; PRKAR1A (BioGRID) [PMID 35831314]; PRKDC (BioGRID) [PMID 35271311]; PRMT1 (BioGRID) [PMID 34728620]; PRNP (IntAct/BioGRID) [PMID 29791485]; PRPF4 (BioGRID) [PMID 35831314]; PRPF8 (BioGRID) [PMID 28515276].
MAP4 interacts with PSMA4 (BioGRID) [PMID 35831314]; PSMC5 (BioGRID) [PMID 35831314]; PSMD1 (BioGRID) [PMID 35831314]; PSMD10 (BioGRID) [PMID 35831314]; PSMD11 (BioGRID) [PMID 35831314]; PSMD12 (BioGRID) [PMID 35831314]; PSMD13 (BioGRID) [PMID 35831314]; PSMD2 (BioGRID) [PMID 35831314]; PSMD3 (BioGRID) [PMID 35831314]; PSMD6 (BioGRID) [PMID 35831314]; PXN (BIND) [PMID 15163412]; QARS1 (BioGRID) [PMID 35831314]; RAB1A (BioGRID) [PMID 35831314]; RAB5A (IntAct/BioGRID) [PMID 31980649]; RAD52 (BioGRID) [PMID 35271311]; RAE1 (BioGRID) [PMID 35271311]; RAF1 (BioGRID) [PMID 36244648]; RALY (BioGRID) [PMID 35271311]; RANBP9 (BioGRID) [PMID 34383978, 35833506]; RARS1 (BioGRID) [PMID 35831314]; RB1CC1 (IntAct) [PMID 20562859]; RBX1 (BioGRID) [PMID 35831314]; RHBDD1 (BioGRID) [PMID 31177093]; RICTOR (BioGRID) [PMID 35973513]; RNF113A (BioGRID) [PMID 35819319].
MAP4 interacts with RNF38 (BioGRID) [PMID 35568845]; RNF7 (BioGRID) [PMID 35831314]; RNF8 (BioGRID) [PMID 35831895]; RO60 (BioGRID) [PMID 35831314]; RPA1 (BioGRID) [PMID 24332808]; RPA2 (BioGRID) [PMID 24332808]; RPA3 (BioGRID) [PMID 24332808]; RPL28 (BioGRID) [PMID 35271311]; RPN1 (IntAct) [PMID 28877994]; RPRD1B (IntAct) [PMID 28877994]; RPS14 (BioGRID) [PMID 35952650]; RPS2 (BioGRID) [PMID 35831314]; RPS20 (BioGRID) [PMID 22939629, 26344197]; RPSA (IntAct) [PMID 28877994]; RRBP1 (IntAct) [PMID 28877994]; RSPRY1 (IntAct) [PMID 28877994]; RUVBL2 (BioGRID) [PMID 35831314]; RXRB (BIND/BioGRID/HPRD) [PMID 15604093]; RXRG (BIND/BioGRID/HPRD) [PMID 15604093]; RYBP (IntAct) [PMID 34316702]; S100A2 (BioGRID) [PMID 35831314]; SAFB (IntAct) [PMID 28877994]; SDC4 (IntAct) [PMID 28877994]; SEC13 (IntAct) [PMID 28877994]; SEC23A (IntAct) [PMID 28877994].
MAP4 interacts with SEC23B (IntAct) [PMID 28877994]; SEC23IP (BioGRID) [PMID 35831314]; SEC24C (IntAct) [PMID 28877994]; SEC62 (BioGRID) [PMID 32788342]; SEH1L (IntAct) [PMID 28877994]; SEMA7A (IntAct) [PMID 28877994]; SEPHS1 (IntAct) [PMID 28877994]; SEPTIN2 (IntAct) [PMID 28877994]; SEPTIN7 (IntAct) [PMID 28877994]; SERBP1 (BioGRID) [PMID 26344197]; SERPINH1 (IntAct) [PMID 28877994]; SET (IntAct) [PMID 28877994]; SETD1A (IntAct) [PMID 28877994]; SF1 (IntAct) [PMID 28877994]; SFN (IntAct/BioGRID) [PMID 36931259]; SFPQ (IntAct) [PMID 28877994]; SGF29 (IntAct) [PMID 28877994]; SGTA (IntAct) [PMID 28877994]; SH3GL1 (IntAct) [PMID 28877994]; SH3KBP1 (IntAct/BioGRID) [PMID 19531213, 28877994]; SHKBP1 (IntAct) [PMID 28877994]; SIPA1L3 (IntAct) [PMID 28877994]; SIRT7 (BioGRID) [PMID 22586326]; SLAIN1 (BioGRID) [PMID 35271311]; SLBP (IntAct) [PMID 28877994].
MAP4 interacts with SLC4A1AP (BioGRID) [PMID 35831314]; SLK (BioGRID) [PMID 26344197, 35831314]; SLTM (BioGRID) [PMID 35271311]; SMN1 (IntAct) [PMID 28877994]; SMN2 (IntAct) [PMID 28877994]; SMTN (IntAct) [PMID 28877994]; SNCA (BioGRID) [PMID 36634849]; SNRNP70 (IntAct) [PMID 28877994]; SNRPD2 (BioGRID) [PMID 35831314]; SNTA1 (BioGRID) [PMID 15123239]; SNW1 (IntAct) [PMID 28877994]; SNX27 (BioGRID) [PMID 34315543]; SNX9 (IntAct) [PMID 28877994]; SORBS1 (IntAct) [PMID 28877994]; SORBS2 (IntAct) [PMID 28877994]; SPAG5 (BioGRID) [PMID 35271311]; SPINT1 (IntAct) [PMID 28877994]; SPRYD3 (BioGRID) [PMID 35271311]; SPTAN1 (IntAct) [PMID 28877994]; SPTBN1 (IntAct) [PMID 28877994]; SQSTM1 (IntAct) [PMID 28877994]; SRC (IntAct) [PMID 28877994]; SRPK2 (BioGRID) [PMID 26167880]; SRRM2 (IntAct) [PMID 28877994]; SRRT (IntAct) [PMID 28877994].
MAP4 interacts with SSBP1 (BioGRID) [PMID 35271311]; SSR1 (IntAct) [PMID 28877994]; STAU1 (BioGRID) [PMID 36232890]; STOML2 (IntAct) [PMID 28877994]; STON2 (IntAct) [PMID 28877994]; STRAP (BioGRID) [PMID 35831314]; STRBP (BioGRID) [PMID 30217970]; SUMO2 (BioGRID) [PMID 32786267]; TACC2 (BioGRID) [PMID 35271311]; TARDBP (BioGRID) [PMID 20020773]; TBCD (BioGRID) [PMID 35271311]; TERF1 (IntAct/BioGRID) [PMID 21044950]; TGM2 (BioGRID) [PMID 35831314]; TGOLN2 (BioGRID) [PMID 35696571]; TIPARP (BioGRID) [PMID 35439318]; TP53 (BioGRID) [PMID 32807901]; TPD52 (BioGRID) [PMID 35831314]; TPM3 (BioGRID) [PMID 35831314]; TRAF3IP1 (IntAct/BioGRID) [PMID 20391533]; TRIM33 (BioGRID) [PMID 36261009]; TRIM36 (BioGRID) [PMID 34079125]; TRIM37 (BioGRID) [PMID 32908313]; TRIM67 (BioGRID) [PMID 36215168]; TUBA1B (BioGRID) [PMID 35271311]; TUBB (HPRD) [PMID 12855424].
MAP4 interacts with TWNK (BioGRID) [PMID 35271311]; U2AF2 (BioGRID) [PMID 35831314]; UBC (BioGRID) [PMID 23314748]; UBE2M (BioGRID) [PMID 28581483]; UCHL5 (BioGRID) [PMID 35831314]; ULK1 (IntAct/BioGRID) [PMID 31959741, 32707033]; USP10 (BioGRID) [PMID 32382008]; USP14 (BioGRID) [PMID 30425250]; USP21 (BioGRID) [PMID 22298430]; VBP1 (BioGRID) [PMID 35271311]; VCAM1 (IntAct) [PMID 22623428]; VIRMA (BioGRID) [PMID 29507755]; WDHD1 (BioGRID) [PMID 22863883]; WDR48 (BioGRID) [PMID 35831314]; WDR5 (BioGRID) [PMID 33022573, 35831314]; WDR62 (BioGRID) [PMID 35271311]; WWP2 (BioGRID) [PMID 31048545]; XRCC6 (BioGRID) [PMID 30585729]; YAP1 (BioGRID) [PMID 25796446]; YBX1 (IntAct) [PMID 23986595]; YWHAQ (BioGRID) [PMID 35831314]; ZC3H18 (BioGRID) [PMID 29298432]; ZDHHC5 (IntAct) [PMID 31402609]; ZRANB1 (BioGRID) [PMID 35944360].